Disease: Joubert syndrome 9
Species: Xenopus laevis
Database: Alliance of Genome Resources disease annotations
Description: A Joubert syndrome that has material basis in homozygous or compound heterozygous mutation in the CC2D2A gene on chromosome 4p15.
Identifier: DOID:0111004
Synonyms: JBTS9
Parent terms: is a Joubert syndrome; is a digenic disease; is a intellectual disability; is a kidney disease; is a Eye Abnormalities
Evidence codes: IEA electronic annotation

Associated genes (1):
- cc2d2a.L (coiled-coil and C2 domain containing 2A L homeolog): implicated via orthology, IEA based on CC2D2A (Hsa)
